Compound: PD091683
Species: Homo sapiens
Database: Probes & Drugs

Targets (4):
- ADORA1 (adenosine A1 receptor): biochemical pActivity 7.04
- ADORA3 (adenosine A3 receptor): cellular pActivity 6.85
- ADORA2A (adenosine A2a receptor): biochemical pActivity 6.15
- ADORA2B (adenosine A2b receptor): cellular pActivity 7.71
